Compound: EP-0042
Species: Homo sapiens
Database: Probes & Drugs

Targets (6):
- AURKA (aurora kinase A): inhibitor; biochemical pActivity 8.01; cellular pActivity 7.47
- AURKB (aurora kinase B): inhibitor; biochemical pActivity 7.19; cellular pActivity 6.83
- CYP2C19 (cytochrome P450 family 2 subfamily C member 19): biochemical pActivity 7.52
- CYP2C9 (cytochrome P450 family 2 subfamily C member 9): biochemical pActivity 7.52
- CYP2D6 (cytochrome P450 family 2 subfamily D member 6 (gene/pseudogene)): biochemical pActivity 7.52
- FLT3 (fms related receptor tyrosine kinase 3): inhibitor; biochemical pActivity 7.53
